ces-2 (Transcription factor ces-2) (part 1 of 4)
Caenorhabditis elegans, TF2DNA, genes with a predicted binding site upstream

Predicted targets (12587):
T24E12.3 F13H10.8 R151.4 hrg-3 C38C10.3 T10E9.1 C32D5.10 ZC302.3 ttr-6 him-18 elli-1 srh-109 F35H8.4 T17H7.7 ZK643.6 gei-17 R08D7.4 F02D8.9 F10A3.4 mjl-1 ptr-12 F28F8.7 C46H11.10 frpr-1 scpr-1
unc-22 srh-17 sre-34 Y47G6A.15 T16G1.5 fbxa-59 W06H8.2 dhs-6 srj-49 syx-6 F55H2.5 arrd-13 F57A8.6 ncap-1 C44C10.12 wac-1.2 nssp-71 T27F7.12 C18E3.3 F57A10.2 acdh-12 T26C11.2 Y9D1A.2 daf-4 chil-1
C10H11.7 C34B4.5 swt-6 srsx-1 C45G9.14 E02C12.11 nta-1 fbxb-24 clec-61 fbxb-100 moe-3 F35A5.1 nhr-26 cut-5 rpt-6 tkt-1 srj-19 Y34B4A.10 Y39G10AL.1 gln-1 Y32G9A.12 T04B8.1 C29F3.3 Y39G10AR.32 vps-37
Y54F10AL.1 F35C5.1 sde-2 F20D6.5 swt-2 Y43F8B.7 ZK1098.9 srw-17 cwn-2 ZK662.6 Y32B12B.1 F22E5.2 fbxa-223 Y87G2A.1 ipla-6 clc-19 mfsd-10 F45E1.1 Y45G5AL.1 pes-23 fath-1 srab-13 meg-1 T05C12.11 mms-19
srw-54 eat-5 spp-17 nssp-6 W06A7.2 B0507.5 F22H10.1 twk-47 C01G12.16 gly-6 nspd-2 ver-3 stau-1 cnc-8 fic-1 yju-2 T25D1.1 F59A7.11 T24E12.1 T22F3.11 srd-21 ceh-62 inx-21 R04B5.1 ifo-1
irld-10 bbs-8 ZC449.7 Y5H2A.1 clec-149 dpy-30 clec-173 klp-15 F46F3.3 ZC53.4 sol-1 lgc-9 skr-18 K08B4.5 rbr-2 nsph-4.3 ttr-7 F25H2.12 R07E5.5 srv-15 pgp-9 dod-21 F42A9.8 dss-1 col-101
F57H12.6 ify-1 fbxc-47 tsct-2 C08A9.3 F19B10.1 F37H8.7 C24H12.8 dhs-3 Y54G2A.45 dnsn-1 nlp-61 hlh-34 C42D4.18 F21C10.5 srj-6 C13A10.1 chil-3 lgx-1 K10D11.2 pab-1 gtnt-33 fbxc-4 gkow-1 gem-1
nlp-68 wdr-62 Y34B4A.7 T16H12.13 sra-26 plp-1 clc-32 dnj-21 bnc-1 srab-24 F16H6.8 srw-102 comp-1 hlh-13 K05F1.9 C30H6.12 K08F9.1 C16C10.4 M02B7.2 mec-3 dhhc-4 his-33 acr-14 F35H8.2 spsb-1
nath-10 taf-11.1 F35D2.2 taf-11.3 hmbx-1 ymel-1 F41G4.7 C53C11.2 pax-2 apb-1 nhr-231 ins-21 C14E2.6 AC8.7 hpa-1 srbc-79 npr-2 cank-26 parn-1 F58A4.6 msp-65 C10A4.13 F26D2.16 mcm-10 D1086.7
T05A7.11 R12H7.4 ttll-15 col-35 C01G10.5 sdz-27 irg-3 W09B7.2 Y43D4A.1 ZK1127.6 vha-7 rike-1 lec-11 F19C7.3 srh-251 Y50D4B.6 W02B3.4 R10D12.6 unc-122 W05B2.7 nssp-13 C27H5.2 mak-1 T02H6.11 cld-9
F55F8.7 ctps-1 dhhc-6 cytb-5.1 nhr-116 tbc-12 hum-2 Y53G8AL.3 pix-1 C42C1.6 T19A6.4 pudl-2 C47E12.11 T19H12.3 npr-5 mks-3 T25D10.4 Y43F8B.29 C47G2.4 rpl-17 Y67D8C.1 drl-1 col-103 nhr-14 dcap-2
C33C12.4 uggt-2 sulp-3 czw-1 emb-8 Y60A9.3 Y38C1AB.5 C38H2.3 pqn-94 C16D9.4 C30G4.2 K11C4.2 acox-1.4 inpp-1 flp-13 M117.4 mlck-1 hrg-11.2 figo-1 acs-12 npp-27 F38A1.15 Y6G8.15 C23H3.9 ZK688.12
srg-23 K06H6.2 amt-1 C34D4.2 hpd-1 C31H2.4 frpr-4 Y102E9.6 srw-103 F55E10.5 C42C1.9 Y62H9A.1 chil-19 nhr-156 ZK353.2 F01D5.2 rnh-1.2 col-146 M01B12.4 btb-17 ntl-4 C15F1.2 utx-1 fbxa-71 lam-3
pelo-1 F42A9.9 C24A11.6 math-32 R09A8.1 Y71G12B.5 ntc-1 F55D1.1 F26G5.1 srx-133 lgc-51 gtnt-30 gtnt-10 dus-2 nanp-1 Y27F2A.10 C07D10.1 T08D2.4 srd-42 ZK1240.9 fbxb-51 tap-1 mnr-1 sre-56 T07E3.4
ZK218.7 rga-3 nssp-55 popl-5 adt-1 K09C4.7 ZK697.1 irld-53 Y111B2A.2 C55B7.10 cogc-5 icd-2 C17B7.5 F58A6.5 srbc-63 nas-30 tbcc-1 egl-27 C15C6.3 M01H9.5 B0034.4 F13A2.9 C11H1.7 W02G9.10 F58D12.1
T12D8.5 dat-1 clec-118 F09C8.2 mls-1 srz-38 srj-50 srt-2 grl-17 C05A2.4 kcc-2 B0353.1 nlp-80 gfrp-1 C06G4.4 zig-11 tag-196 C06E1.1 Y47D3A.13 T14B4.8 gst-9 sike-1 ubr-4 F44E2.7 F57C9.6
ints-4 nlp-62 str-130 nhr-243 gst-14 aex-3 bath-46 21ur-15405 F41G3.3 K07F5.6 oac-31 Y6G8.8 miga-1 sdz-5 str-9 Y48B6A.13 nhr-245 algn-8 C29A12.22 T16G12.10 spat-3 pcs-1 F17A9.5 Y53F4B.18 tyra-3
B0361.9 T10B11.4 K11H12.7 K11D12.13 ZK418.6 nhr-173 fbxa-162 F25B4.7 C07E3.8 F39H12.3 algn-6 dim-1 W04A8.2 M176.11 Y39A3CL.7 B0507.6 W09H1.3 B0334.10 C17D12.3 frm-1 ftt-2 ZK632.14 R06B10.2 mrpl-51 F11C1.4
nspd-5 F45D3.4 F26F2.9 arp-11 cyn-8 fbxa-60 Y110A7A.7 alh-4 ZC15.5 srw-123 C08A9.10 piga-1 enri-1 dhps-1 fbf-1 delm-2 twk-17 ikke-1 usp-5 Y54C5A.1 fbxc-44 T09E11.12 F41C3.8 gcy-8 21ur-14652
nlp-13 srx-32 Y32G9A.10 C49F5.6 Y67A10A.11 pcn-1 gcy-13 F57C2.5 arl-5 Y57G11C.51 anc-1 str-66 gegf-1 hrg-4 str-217 C01G10.9 T02E9.5 set-21 Y106G6A.4 tag-68 W08G11.1 F35H10.5 ZK792.7 H23L24.1 F36A4.1
scl-6 T25E12.14 F13H8.1 elac-2 srg-47 nhr-59 fld-1 T10D4.15 K07E3.1 cdkl-1 nlp-79 sri-1 fbxa-46 rga-5 col-119 C04E12.2 mua-6 glb-15 sto-4 ceh-63 F35B12.10 rha-2 R06B10.1 kel-10 ugt-60
srx-68 F29B9.12 hcp-1 H06I04.5 mes-1 W02C12.2 F20A1.8 F09C6.15 F26B1.5 R05G6.4 best-11 gyf-1 C03B8.3 sru-29 F36D1.9 ufd-2 T23H2.3 clec-206 ZK1086.3 F58E2.4 ttr-37 nprl-3 hhat-1 wdfy-2 sdz-3
F26H11.4 F09B9.4 mob-1 srbc-57 srj-37 C33D3.5 R05G6.1 nstp-6 ppw-1 Y49F6C.8 F55G7.3 T03E6.8 lurp-4 nduf-11 dsc-4 C17G1.5 hrpc-1 acp-4 str-145 Y65B4A.9 gmps-1 acs-7 K02D3.2 pals-40 set-23
ceh-88 T05C3.2 spp-12 clec-217 srd-8 T28A8.5 F59A1.6 EGAP9.3 W08F4.10 R102.4 hgap-2 C54F6.12 zig-3 B0393.5 lpd-6 try-8 F59B10.5 srw-41 swt-5 Y46H3D.1 fbxa-152 Y55F3BR.2 T09D3.9 gst-3 lin-15A
gip-2 grl-31 Y102A11A.2 oac-36 Y25C1A.14 git-1 ZK430.5 cnnm-5 F49D11.4 lin-26 K07E12.2 ZK742.6 T23G11.7 col-133 Y37D8A.5 C17H12.3 C44B12.9 K08F4.12 ctf-4 his-12 fkh-9 srx-93 C05E4.7 F53B2.8 cutl-1
srbc-70 K01D12.7 F40B5.2 F16B4.7 C29F9.9 glr-9 nuaf-3 cpsf-1 pkhm-2 F46H5.5 ppm-2 F42G10.1 npr-6 str-125 F18E9.3 ins-28 F48E8.3 rgs-6 arrd-22 lgc-48 F18E3.11 fbxa-116 sru-44 rab-3 K07C11.7
B0393.4 F11A5.15 Y80D3A.16 clec-171 fbxb-98 semi-1 C17H12.5 D2007.1 C46G7.2 M01H9.2 K12C11.6 C08E3.13 F56H6.13 F13D11.3 C08F11.12 C49A9.6 nhr-252 C29F7.10 ZK721.3 rft-2 unc-50 srw-112 lgc-50 fbxb-64 san-1
F54F7.6 str-39 lpd-7 set-28 unc-85 F59D6.1 K10D3.8 C33D3.3 E02H4.8 srxa-6 srh-37 scl-14 str-112 F49E11.7 ceh-75 T19D12.3 aipl-1 sre-16 Y32G9A.11 cah-4 sor-3 T10E9.4 F43C1.5 vps-50 ttr-24
nssp-85 F36A4.2 C35B1.9 F15B9.6 glt-1 C18E9.9 lin-9 ric-8 sup-1 srb-2 tomm-70 ZK858.8 gst-23 F13E9.9 erp-44.3 sex-1 str-200 trk-1 Y52E8A.6 C47G2.3 ZC190.7 let-711 clc-27 ZK721.4 ZK1307.8
rpc-1 F47B8.18 clec-159 nfya-2 ptc-3 spp-25 spds-1 srz-24 F49E2.5 R74.7 twk-26 cri-1 K07E3.9 tag-281 valv-1 oac-21 K08D8.5 cyp-31A3 nhr-149 argk-1 K08C9.1 F17B5.6 gtnt-45 C05C8.5 suds-3
clec-101 F27D9.3 fbxa-2 D1086.12 M163.5 ctl-3 str-43 aspm-1 Y39B6A.27 stdh-2 K01A11.1 Y97E10AR.3 C43C3.4 T08B1.4 C07A9.9 ZK484.3 mpst-4 klp-6 F42G4.7 snf-8 vab-7 mtm-1 blos-2 grl-10 apn-1
spe-49 nssp-12 bir-2 C03B1.13 perm-3 srbc-59 F57G4.11 srp-3 srab-25 txt-1 F36D1.15 Y49E10.4 M153.5 vrp-1 glod-4 slcr-46.2 snn-1 subs-4 F20G2.6 srv-16 dhs-5 F37D6.3 lin-49 daf-10 K11H12.11
pqn-36 C14A4.8 gba-2 F07A5.4 F36D1.13 ife-5 F15D4.6 T27A1.2 D2096.11 C04H5.1 T11F8.5 F33G12.7 T06C10.3 rbx-1 ins-26 srx-97 Y53G8AR.5 acn-1 F57B10.8 F10G8.1 gcy-5 glb-23 Y32H12A.7 C44F1.1 ZK402.2
ztf-26 Y73B6BL.27 acp-5 F12E12.2 str-153 C30G7.4 pals-29 Y75B12B.10 W06F12.2 cdh-8 R08B4.3 tag-278 atf-2 gtnt-29 pph-6 R09H10.6 fbxb-78 brc-1 Y48B6A.10 cul-5 T02C1.1 nsy-4 C17F4.2 F57G9.3 F41G4.8
Y51F10.3 fbxb-90 Y37H2A.18 eral-1 snpc-3.3 dmd-4 K04A8.10 gst-44 srg-45 clec-166 C30G12.3 R03H10.7 srd-59 chw-1 cni-1 nhr-223 col-117 rbd-1 F21E9.6 F26G1.2 srlf-28 C41G6.16 srh-246 ftn-2 R05D3.3
C35E7.9 col-3 W02D9.4 str-77 F15H10.7 Y73B6BL.14 sqv-7 oac-30 C26B2.7 F14D2.7 txbp-3 M195.2 rpl-24 ppk-1 hpo-2 zim-3 mdt-6 T09B9.5 C53D5.1 phb-2 twk-40 T02H6.3 srfb-1 cyp-34A5 syx-7
K02F3.9 sre-29 msp-10 spg-20 cpg-24 clec-108 srw-100 F02A9.7 srg-37 mboa-7 rict-1 K11H12.10 clec-190 C39F7.5 clec-76 pole-1 unc-108 srsx-17 oac-12 T09B4.4 sphr-1 F31B12.4 H12D21.6 F26F12.5 srh-41
C24H12.7 Y37F4.8 irld-60 Y57A10B.6 ZK867.2 T20D4.17 C34E11.4 str-246 F14F8.8 unc-40 M199.7 Y18D10A.23 F59A3.10 F54C9.3 parp-2 kin-1 pals-39 T01C1.4 btb-1 str-214 grl-9 C08F1.8 urm-1 srz-76 B0252.5
fdps-1 gpd-2 cdk-11.2 sfxn-1.4 Y37D8A.4 gars-1 ZK54.3 Y73B6BL.44 rbg-1 idpc-7 rtkn-1 ergi-1 app-1 C05C10.5 grsp-2 bicd-1 F21G4.1 srg-62 toe-1 Y39G8B.7 T08E11.8 dkf-1 F28D1.6 F53G12.9 flp-34
ZK6.8 str-1 msh-2 nol-9 ZK686.6 glp-1 F10G7.10 col-135 srbc-83 stn-2 trp-1 ctr-9 tax-6 fbxb-32 Y95D11A.3 zipt-17 C47E8.11 lgc-12 F21D9.1 etfa-1 B0280.7 C47E8.9 C25A11.1 coa-5 C16A3.2
wht-8 T04F3.3 elks-1 srz-72 Y51H7BR.4 ztf-28 F10E7.2 sucg-1 F49C12.12 erh-2 tmem-131 Y32G9A.5 lsm-3 rips-1 klp-18 ttr-44 C24H12.1 dgk-3 F59C12.3 srd-1 rde-1 str-221 C28F5.1 T25B9.8 F07F6.2
ekl-5 gap-1 srh-34 pmk-3 fndc-1 srh-51 fbxc-53 F27E5.8 neto-1 asna-1 angl-1 nspb-9 T10G3.3 daf-28 R04A9.7 dph-1 M199.8 W08F4.1 srbc-2 mca-1 ZK662.5 pdi-1 ric-3 F26D2.13 cyp-35A5
kin-35 F58F9.1 T24D5.2 sre-55 Y53C12B.1 F21D9.3 ostb-1 srh-102 spot-1 F15E6.4 F25H2.3 C50E3.11 Y102E9.5 nlp-40 F10E7.9 T10G3.8 vars-1 F47C12.11 mec-1 hmg-5 F55F10.1 hip-1 spp-6 T08G11.3 ubc-3
srpa-68 C27D8.3 unc-115 gcy-2 Y7A5A.20 mel-26 F18E3.10 ztf-3 hmg-6 pigg-1 gcp-2.2 famh-136 W03F9.4 D1022.3 F35H12.7 F32D8.3 nprt-1 M04D5.1 nhr-199 str-261 cest-10 F26A1.9 gst-30 nspe-7 grd-2
psd-1 F59C6.16 F58G11.4 let-4 str-177 ptp-8 gpn-1 cytb-5.2 R02D5.6 ocam-1 F35H8.1 F59A3.7 try-13 cids-2 asic-2 psf-2 nhr-50 T05C3.6 M01E5.3 srz-18 old-2 sorf-1 srj-45 srbc-34 M6.11
tag-275 sdz-9 col-137 C24B9.3 srt-71 B0454.26 T26E4.9 kqt-3 T06D8.9 Y62E10A.19 F20E11.5 E02H4.2 C47G2.8 bath-44 ZC412.9 mltn-3 pif-1 ilcr-1 C07A9.10 C17H12.11 M03C11.3 H12D21.9 phf-31 R12C12.10 srx-22
glrx-3 etr-1 rnh-1.3 elo-1 F52E10.4 Y116A8C.49 sre-8 cisd-3.1 mrt-2 F52A8.1 calm-1 F14H3.14 math-4 dpm-1 clec-51 lact-5 D1014.4 rfp-1 Y106G6D.1 C49A9.3 srx-104 F41E7.2 T22D1.2 R09E10.8 srb-16
mcm-2 coq-5 pals-25 C56C10.7 nlp-20 srt-32 grl-6 atg-3 C54C8.3 F46A8.11 ram-2 Y62H9A.4 cyp-13A2 xbx-9 C49G7.6 rps-8 K03H4.2 Y39B6A.37 F56A4.10 C29A12.1 lin-61 dsl-7 srh-239 ssb-1 T09B4.8
pho-6 xbx-4 myo-5 F08B12.4 memb-1 C38D9.8 C16A3.6 E02C12.6 F14D7.12 mans-4 F53H4.6 nprl-2 otub-4 F22B5.10 Y105C5A.9 pgm-2 ttr-53 sra-3 Y45G12B.2 F09C12.2 F07G6.9 cuti-1 C54G4.5 F42G4.6 cubn-1
srbc-54 ZK1055.3 F16H6.7 lido-8 spe-55 Y54G2A.42 ZK418.7 ilys-5 nduc-2 acdh-1 ZK813.7 atad-3 npr-31 C10A4.2 Y47D7A.7 sth-1 T23F6.2 W06F12.3 ugt-67 M88.3 Y38E10A.2 M03A1.8 T01G6.1 srw-26 irld-19
clec-251 R07E3.1 cth-2 srbc-55 ifa-3 F28A10.2 B0273.1 F49E12.12 cyp-33C11 phlp-2 clec-69 K01A11.3 Y32B12C.3 F11C1.10 C30G7.3 E02H9.2 msp-76 lipl-8 ergi-3 wah-1 clec-107 gad-2 slc-17.5 srv-7 srsx-22
F56D5.6 xtr-1 F01G10.6 K02H11.9 B0564.2 C18H2.5 lin-66 Y49F6B.12 F52C6.13 R13D7.2 nduf-6 H34I24.1 F59E12.1 C06A12.8 vps-20 F02E8.4 ndub-10 mesp-1 col-13 cwn-1 tlf-1 C34D4.10 frpr-14 clec-112 ttyh-1
B0207.9 flp-3 H40L08.3 srx-60 acr-9 sqv-5 fpn-1.3 F56D2.8 srb-12 mbk-2 F48B9.3 mtq-2 unc-64 Y45F10B.9 ZC132.3 K12C11.5 glel-1 pks-1 cdc-26 anoh-2 K08D8.7 nlp-34 nas-33 Y66D12A.21 acly-1
Y51A2B.5 T27E7.4 srd-74 srh-208 Y38E10A.14 sri-36 ZC328.5 nlp-15 pzf-1 C34E11.7 Y7A5A.8 hic-1 F31D4.8 ttr-13 B0391.14 F40F8.3 ugt-52 cyp-13A5 F49E10.2 exo-3 H40L08.1 oac-53 nep-19 fbxa-145 F13H10.6
zfp-3 trhr-1 F10E7.6 nas-20 bbln-1 picc-1 Y38H6A.1 H25K10.1 ugt-34 btb-6 wbp-2 sgca-1 twk-3 hinf-1 srbc-65 C23G10.10 wsp-1 Y57G11C.30 C07A12.18 R06B9.5 rin-1 C10C5.5 apm-3 Y71H2AM.12 K01C8.2
fbxb-58 fitm-2 ZK616.2 ncs-3 R03G8.3 T03G6.3 C13A2.10 esyt-2 R07G3.7 T02G6.3 ins-36 paic-1 C25D7.9 ins-5 Y48D7A.1 Y18D10A.21 ncx-4 haf-2 ugt-13 Y102A5C.27 Y39A1A.24 gcsh-1 Y65B4BL.6 ugt-3 dpf-5
str-47 C03H12.1 F49B2.6 sosi-1 T07C12.10 trp-2 nhr-142 cest-26 zfp-1 che-3 clp-2 C04G6.13 sri-60 Y54E10BL.1 cut-3 F35A5.2 ZC178.2 Y57E12B.10 ceh-31 ttr-22 pho-1 swan-2 oxi-1 H31B20.2 T25G3.3
F46C3.7 smg-2 nhr-110 Y38E10A.1 T09F3.4 mig-10 pola-1 F35D2.3 fkb-6 C53D6.6 cdc-6 C27A7.8 Y51H4A.935 moc-3 rbx-2 vmo-1 vha-2 cyp-35D1 nhr-64 C02H6.3 pde-6 syp-6 F56B3.11 ule-5 bcmo-1
acl-7 srh-7 C06H5.8 nhr-164 fbxb-60 T15H9.4 T22F7.4 F53C3.3 miro-2 ugt-66 C56C10.6 trpp-5 dmd-3 F44G4.6 cyp-13B1 Y45F10C.6 ttbk-4 C48B4.12 ugt-11 pcp-2 Y53G8AM.7 C14F11.4 kin-3 grl-28 apy-1
nhr-213 B0507.4 T01B10.5 CC8.3 cdr-3 dnj-16 K02F3.12 ZK666.2 clec-222 cbs-2 tfg-1 raga-1 F09C6.10 exc-14 B0001.5 E02H9.9 T20F5.4 C06H5.13 ZC434.3 Y39B6A.9 K05F1.8 col-76 C01B10.11 F13H8.3 srx-39
sra-9 ser-5 srh-190 gst-42 C30E1.6 crld-1 clec-24 Y66D12A.1 F44A6.3 T25B9.1 emb-30 hot-4 hmit-1.3 Y75B8A.13 W02H5.8 let-23 C48D5.3 nas-1 F16G10.11 C43E11.5 tex-2 sago-2 nra-1 glr-3 iars-2
F36G9.7 sri-51 C49C8.3 Y40B10B.1 Y38C1AB.3 ndx-6 K07B1.8 csn-4 Y73B3A.13 F21C10.1 ins-20 F56C4.4 Y75B8A.10 mif-1 srg-38 F13A7.14 ccdc-55 elof-1 puf-6 C28G1.2 F26D11.4 srbc-12 ZK899.7 pitr-6 str-87
Y71F9AL.10 T04C9.2 ZK1055.5 F11D5.7 ceh-33 F49E12.10 Y41D4B.6 rsbp-1 F57C7.4 F08D12.12 C18A11.1 srh-241 21ur-9334 clik-3 clec-264 pals-8 fbxa-159 T06D8.10 F16F9.3 nhr-102 col-14 ptr-19 spc-2 ltd-1 ddl-1
Y52B11B.1 ints-5 algn-5 mpst-5 idpb-2 T05F1.9 C16D9.5 srp-7 srh-293 F16G10.8 ZK930.5 srh-147 W09C5.1 irld-5 num-1 BE10.5 hrdl-1 lin-54 mrpl-2 srsy-1 ztf-7 spp-31 T15H9.5 K05C4.2 sra-18
mfap-1 Y105C5B.19 C24D10.9 C50H11.13 bath-24 glb-1 col-69 F14B8.4 mig-18 Y41E3.8 T28C6.10 cpb-2 ifb-2 Y32H12A.6 ztf-31 F54F12.1 T10B5.4 K09H11.15 dhs-13 Y38F1A.4 dnpp-1 abf-1 ttr-33 spp-20 best-5
rei-2 Y17G7B.19 ahr-1 dlc-4 nhr-210 C04C3.7 igdb-3 fbxa-18 F47G9.4 C12D12.4 F37A4.5 srg-27 nuaf-7 nos-1 dyf-4 F17E9.3 msp-3 bath-19 eef-1A.2 nspg-14 C13A2.11 chtb-2 T06A10.2 C41G11.1 sri-38
str-247 F46F5.4 str-64 ulp-4 mtp-18 hira-1 math-44 rmif-2 K07F5.7 rbg-2 dhhc-7 srw-61 Y46H3C.7 F36D4.5 col-62 F58A4.2 cwp-5 dcn-1 eya-1 T07F8.1 osp-1 vha-13 fbxb-33 C53A5.9 F40D4.12
cbp-1 F38A1.9 F22D3.4 brf-1 glh-2 T03F7.6 phyh-1 Y40C7B.5 cest-9.1 F14D7.14 str-208 cnc-11 hlb-1 fbxb-2 C29E4.10 gmap-1 Y4C6B.2 idh-1 T21D9.2 W09G3.8 ifa-4 lin-53 spas-1 wdr-37 nas-17
C06B8.11 tlk-1 F21C10.3 F09E5.11 B0491.6 sfxn-1.5 ssr-2 srd-35 faxc-1 srsx-19 spe-19 C46E10.8 Y19D10A.2 C45E5.1 F14H3.9 Y38E10A.28 T05B4.4 D1014.2 ZC15.3 str-33 F17C8.6 F42G2.2 mig-21 acy-2 R107.5
Y73C8C.10 nhr-184 glr-10 smg-5 ZK418.13 knl-1 C45B11.9 BE10.3 F58D2.4 C49C3.10 T04B2.8 fbxb-68 Y59H11AM.4 T26C5.3 sri-10 aat-8 C39D10.9 mek-1 F52E1.2 gmap-3 srw-66 Y66D12A.13 T05A12.6 str-139 sel-2
C04H5.7 ZK354.7 nhr-101 chpf-2 Y18H1A.11 smut-1 vet-2 F42H10.2 trx-4 Y79H2A.12 K10D11.3 Y69A2AR.12 spe-36 Y26G10.5 C41D11.9 C17C3.15 clec-74 K10C9.7 F56A11.7 hdl-2 F35E8.2 hpo-38 acs-19 mrpl-20 eas-1
lin-8 C49C3.9 clc-31 rad-8 T01C3.2 srz-105 spe-11 msp-56 dph-5 F55G7.1 clc-20 srt-68 sam-4 vps-24 nhr-48 F09C6.3 F15B9.10 F52F10.2 pitp-1 C32D5.12 Y40H7A.11 R05A10.5 gar-3 Y50E8A.2 mgl-1
lipl-7 lars-2 lbp-8 T07D3.9 irld-8 F35C11.7 ZK697.14 W02A2.8 Y39A1A.16 hil-2 T08B6.1 pgm-3 oac-41 spig-10 Y44A6D.6 fbxb-63 pals-2 acox-1.3 spch-2 C02G6.3 chil-28 F22E12.1 rps-10 bath-33 vit-1
bmy-1 K02E7.10 K09A11.1 rab-8 JC8.7 fbxa-8 srd-7 str-23 Y57G7A.2 Y57A10A.14 ins-31 srb-19 Y40H7A.2 ekl-7 sdz-14 C16C8.12 zip-1 F19F10.8 best-9 srg-67 Y113G7B.11 egg-5 nssp-28 T02B11.8 F46F5.14
chk-2 K06H6.1 haf-1 cnc-2 Y47G6A.14 fkb-7 Y19D10A.16 daf-18 ina-1 F28A10.5 F07F6.8 gst-40 nlp-119 nkb-1 nud-1 eelo-1 M57.3 Y41D4B.15 T08B1.1 C39D10.7 F26F2.1 K04D7.6 T05B11.7 F18E3.12 F44G4.5
grl-11 T28F2.1 oig-1 H10E21.1 T05F1.15 Y110A2AL.3 F52B10.3 K08F4.3 F31B9.3 M117.3 srh-200 K09D9.3 sma-4 metl-1 fbxa-168 nssp-73 srh-215 ced-7 try-12 taf-3 F59A1.16 spe-54 Y55B1BR.5 let-413 hbs-1
eat-6 T18D3.6 sra-31 R06F6.8 K01D12.10 F36H2.6 egl-26 C30E1.3 paqr-1 F48G7.8 C23G10.1 glrx-21 C01G12.7 ZC404.1 Y39B6A.34 nhr-66 stl-1 C06H5.14 T13F2.4 srh-204 romo-1 fipr-6 srj-5 F38C2.4 coq-1
Y92H12BL.1 bgal-1 sre-32 srh-292 rsr-1 fbxa-174 mrpl-34 D2030.2 smg-8 rpl-37.1 Y17G7B.21 F13B6.3 ntl-2.2 K09H9.8 ifas-3 nhr-204 C14A6.13 ZK829.1 F55B11.2 T21G5.2 mrpl-32 rsl-24D1 nlp-35 C27D8.4 T11F9.10
C17H11.5 nefr-1 pals-36 crmb-1 slc-17.3 grl-15 Y102A5C.40 sftb-6 str-143 trpp-11 mrps-21 K09B11.5 Y38H6C.9 W02D7.4 K03H6.1 math-5 vap-2 apx-1 Y53F4A.2 col-12 str-86 irld-21 F35B3.7 smp-1 F53B6.13
F28A10.8 scrm-2 F44E2.8 clec-98 ran-3 bud-13 K03B4.8 bus-12 ZC395.5 cpg-19 C44C10.5 C16A11.5 prx-19 hlh-4 cat-4 wago-1 Y50D4C.6 F56D6.6 sec-24.2 rps-25 hsp-12.1 frpr-8 T10B11.8 F32E10.8 R08D7.7
mob-3 sek-1 cyn-3 pei-2 usip-1 F23C8.3 F08G12.5 F23B12.1 C02G6.1 C17H11.6 bus-5 sel-15 srlf-32 ZK546.7 tbc-11 T25E4.2 B0001.4 pink-1 ddr-2 C48B6.9 str-146 C03H5.9 Y50D4A.3 nra-2 Y8A9A.2
npp-3 Y116A8C.29 F26B1.1 K01D12.8 F44E2.9 wdr-5.3 lron-4 cey-2 R10E4.3 F59B1.8 F26F2.5 ari-2 dnj-29 eps-8 scc-2 nsf-1 dyf-1 mrpl-37 C48E7.6 str-155 F53F4.4 C24A11.2 rpl-13A F57G9.7 tyra-2
col-55 clec-52 C23H5.12 ZK353.9 ins-27 F10G7.5 cyp-43A1 acr-10 srt-11 ugt-20 fbxc-50 mrpl-12 srt-50 tram-1 pygo-1 K11H12.6 C30G12.1 T01C3.11 M142.8 fipr-16 ZC317.1 npr-15 C33H5.16 K04F10.1 fbxb-119
T28C6.11 F37B4.14 W05H5.2 ZK697.3 col-41 dpy-28 F48F7.5 zhp-2 mics-1 hlh-26 srz-103 T07C4.3 snai-1 R04B5.5 C08F11.13 col-183 R05C11.4 sra-23 npr-19 trap-4 tsct-1 C23G10.11 Y102A11A.1 C23G10.7 fbxb-70
W02H5.10 dlc-3 F48E3.9 lgc-14 F14E5.8 H27M09.5 srsx-28 T26E3.6 F54G2.2 lro-1 F44E5.1 mam-6 sri-27 fbxa-102 F23H12.7 C35A5.3 srx-51 R12E2.13 nhr-84 Y73B6BL.29 Y57G11C.1144 fbxc-54 col-174 got-1.1 R160.6
ndab-1 mks-1 clu-1 nspg-7.2 math-19 daf-41 Y53G8AR.9 zer-1 cts-1 nhr-197 Y55F3C.10 F26E4.3 Y92H12BR.7 ins-6 nhr-228 Y48C3A.5 srj-24 doxa-1 oxy-4 F56D6.14 W06G6.17 Y39F10A.2 ZK757.10 srd-47 slc-25A18.2
ZK112.4 R01H2.1 eef-1B.2 nape-2 R04B5.11 met-1 ins-7 Y51H4A.16 hach-1 klp-10 phg-1 T06E6.10 C31B8.12 F59E11.5 cest-8 drr-2 scrm-6 stdh-3 B0281.5 Y50D7A.10 H06H21.36 srt-72 srv-22 F45E1.4 tsp-14
elt-1 oac-7 C04E6.7 rif-1.1 pbs-2 unc-2 srd-39 Y116F11A.1 vglu-3 nhr-123 T13C5.9 nse-4 F22G12.3 tcer-1 M57.1 Y48B6A.5 srw-40 F13D12.3 T27A8.2 lrpr-1 F31F6.2 srh-104 T18D3.5 ncam-1 Y75B12B.11
mans-3 B0281.1 ssu-2 C27D6.1 BAH-4 gcy-21 lmn-1 sec-8 oac-23 hda-1 toc-1 srr-6 ZK909.7 gtnt-19 C54E10.1 samp-1 T08G3.11 clec-253 F21D5.9 B0035.15 K10H10.4 klo-2 M60.4 pdfr-1 imb-3
Y57A10A.2 C29G2.2 C29F9.12 lmp-2 F54F7.9 ubq-2 irld-23 F09C6.13 F37C12.21 nrf-6 ssp-33 ckr-2 che-14 spe-51 Y41G9A.6 fbxc-38 prcc-1 txt-8 Y51A2B.6 srh-25 Y46C8AL.11 C55B7.3 F42A10.5 ent-7 ndua-2
sams-5 bath-4 his-34 T22B7.3 ctdh-1 ufm-1 C14H10.3 trpp-10 chil-8 srm-1 acr-20 F35E8.10 sre-21 ZK287.4 F45D3.3 T04B8.2 col-9 spex-2 hpo-32 oac-9 fubl-1 gei-3 T26C11.8 col-122 col-124
Y6E2A.1 ptr-5 nth-1 eif-1 srw-142 anmt-2 F20D6.2 M02B7.7 F54H5.2 Y113G7C.1 nlp-28 Y51H4A.13 R11E3.1 zyg-8 ife-1 Y47H9C.12 M04C9.2 F35E12.9 spat-1 K07B1.4 npax-1 Y43C5A.2 ptr-4 rpn-11 K07H8.2
nhr-58 chd-3 C30H6.8 fipr-4 Y43B11AL.1 C33E10.5 T08D2.8 mstr-1 clec-254 srt-16 Y40B1A.2 tag-97 pas-6 nhr-1 K10D2.5 chil-23 psme-4 sec-5 skr-4 C53A5.11 math-21 Y1A5A.2 Y6G8.14 cat-1 rab-39
ZC317.6 R09A1.3 srh-250 F58E6.4 gcy-4 srg-32 F40G9.6 grd-8 C46E10.2 zak-1 efa-6 F52E10.3 srd-31 E02H1.5 T04G9.7 col-106 R05H11.1 K08C7.6 tos-1 rpap-2 C15A11.7 Y43F8B.28 sre-4 pad-1 C18E3.4
grd-9 col-141 madf-3 H38K22.6 cdo-1 clec-221 shw-3 srh-131 ZC262.1 cog-1 sulp-7 Y37E11B.6 sdz-23 aps-1 papl-1 Y70C5A.4 D2062.13 wrt-10 msp-53 thn-3 glt-3 K10B3.1 best-23 gon-14 oac-48
W04G3.7 R07B7.9 hsf-2 math-14 tbc-16 hda-4 E03H12.5 dyf-11 pes-10 F57A8.10 T03F1.6 nhr-169 C06A12.3 Y81G3A.1 nas-32 C55A1.7 gpb-1 vab-1 srh-105 cbp-2 fkb-3 plc-2 glrx-22 K02B7.3 fbxa-158
cfim-2 Y57E12AL.6 sre-36 Y105C5A.22 H05C05.4 bbs-9 tag-4 T06D10.3 R144.3 F45F2.9 C40C9.4 F22H10.4 npr-12 srd-41 Y6E2A.4 ostf-4 T09F5.12 F42G2.5 F44B9.10 F22B3.10 spig-20 mfsd-13.2 F23B12.7 R01H2.7 R05A10.7
cal-7 F58G1.3 M02H5.8 nte-2 C37A5.7 fbn-1 F52G2.3 oac-54 gpdh-3 T05H10.8 F33D11.2 F58F6.6 F28H7.3 F36F12.4 F23F1.6 T10C6.6 mrpl-47 enri-2 cas-2 Y71F9AM.8 Y58A7A.1 mul-1 ZK856.4 F35D11.3 ugt-62
nssp-24 Y32B12B.2 F54E4.2 mrt-1 elt-3 Y54F10BM.6 lido-15 C01B4.8 ubc-19 maea-1 cyb-2.1 bath-39 Y73B3A.4 F59A2.2 K11H3.8 C05B5.1 K06H7.7 H03E18.1 Y39B6A.29 T23G7.2 T19D12.4 F01D5.1 pqbp-1.2 E02A10.3 F53B3.6
Y23B4A.1 tbc-14 F35D11.4 his-24 pgl-1 C32A9.1 tofu-7 T23F4.2 bath-25 R07E4.1 srw-7 H28G03.2 F54D5.2 K11D12.7 sec-10 tric-1B.1 R04A9.6 F12F6.2 goa-1 tank-1 F56A4.6 T20F5.8 T27E7.3 K01A12.4 set-22
pap-3 ZK973.11 srlf-2 T25E12.16 Y43F8B.1 col-142 tiar-2 Y38F1A.2 clc-7 B0303.14 spk-1 C03H5.4 T23D5.8 gst-15 ulp-2 R06A10.1 C56G2.15 B0416.4 C56E10.3 C33E10.1 PDB1.1 F58G1.13 letm-1 fipr-9 T05E12.3
sru-13 Y119C1A.1 mes-2 osr-1 C49A9.1 Y41D4B.17 nlp-55 F33E11.3 cutl-23 F17E9.15 T02H6.8 let-767 sto-1 unc-55 thoc-3 let-99 psa-3 F46F5.11 T26G10.4 cdh-5 T24A6.20 R07B1.5 cutl-14 bah-2 col-148
cdk-4 F56H9.8 C54A12.3 nas-14 Y48G1A.1 Y73F4A.1 sdz-31 cpr-5 drd-5 snt-7 dhs-29 D2005.7 ZK1193.4 clec-215 gmpr-1 R01B10.3 F56C9.6 sqr-1 srd-19 srsx-3 trcs-1 D1086.19 aqp-6 K08D8.2 pde-2
Y38C1BA.4 F47B7.2 C06B3.1 dhs-20 bed-1 ptr-17 plpp-1.2 sac-2 W03F9.11 hus-1 med-1 Y66D12A.7 C54F6.17 vps-2 H43E16.1 spd-1 F26C11.1 EGAP2.1 C53D5.3 Y17G7B.22 F40G9.15 dsl-5 T15D6.8 R11H6.4 C04F12.16
clec-248 alkb-7 T04A6.1 C28D4.10 F44D12.19 H03G16.6 saps-1 dyf-7 srv-5 F59F5.4 xpd-1 F47G3.4 D2023.1 nhr-158 epn-1 F56D2.5 C55A1.15 T08G5.1 cest-2.3 rbm-7 F42A8.1 F53F1.2 ver-2 kcnl-3 F56H9.2
F59D12.3 C06C3.3 got-2.1 K04F10.2 mff-2 Y69E1A.4 C01C4.2 col-33 F46E10.3 egl-23 flp-9 C56G3.2 Y14H12A.1 ivns-1 F36D4.1 col-181 T21E3.2 cor-1 F53A2.11 Y51H4A.2 srg-33 frg-1 R11D1.3 dmsr-8 C54E10.7
nhr-47 F46A8.6 fem-3 W08E12.6 lap-1 F36H5.4 T22D1.17 T19D12.10 sta-2 Y75B8A.18 F47B10.3 Y75B8A.7 C16C8.17 srh-265 scrt-1 sre-38 nhr-174 smim-14 F26G1.1 Y116F11B.2 acs-24 ZK1236.5 mksr-1 srx-59 C04C3.9
hasp-1 pat-3 cnep-1 clec-207 R11D1.1 cdf-2 srh-257 T01B4.3 txdc-12.1 C17B7.10 fkb-4 trm-2A hil-6 C52A11.3 spig-9 F38E11.9 arl-1 F46H5.4 ZK512.7 col-2 rbm-3.1 R151.1 hil-5 Y46G5A.29 ZK930.6
phat-2 T01B7.13 nhr-133 sre-11 C28G1.10 Y54E2A.10 C08F11.7 pqn-68 ipp-5 idpp-9 rsks-1 gly-17 Y22D7AR.3 Y57A10A.5 glb-7 M05D6.1 calu-2 brp-1 rrf-2 C25E10.16 gtnt-49 pxn-2 flp-11 F46B6.4 his-73
frpr-15 EEED8.18 fbxb-83 acr-6 gcy-7 glrx-10 ensh-1 C44C10.9 rbm-22 srx-88 ssp-34 C06A8.6 apa-2 C27F2.6 cth-1 F48C1.11 ceh-20 srx-28 got-2.2 Y44A6C.1 T27C5.12 cka-2 C45B2.8 hsp-12.3 F53F1.4
F49F1.8 Y43F8B.9 pfk-1.1 sec-12 rpb-11 ppgn-1 F56H6.7 K03B4.1 cdk-14 gfi-3 snf-9 aexr-3 F58G1.2 hxk-1 W04G5.3 F34H10.3 osm-3 F08A8.5 nhx-6 F32H2.12 oac-58 col-107 Y54G2A.44 T20B3.14 Y53F4B.16
ttx-1 cest-28 Y54G2A.38 D2030.11 Y47G6A.21 skr-13 vnut-1 twk-44 nssp-61 egg-2 nhr-51 twk-12 R02D3.8 spp-30 pfk-1.2 trmt-10C.1 ech-1.2 best-15 C14B4.2 F21A3.11 emg-1 C49A9.4 pkc-1 nhr-161 cec-1
cln-3.1 scly-1 Y105C5B.23 rad-54.B lin-28 gbh-1 sri-30 dgs-1 clec-255 F42A9.11 Y47D7A.3 col-165 pde-4 F35G2.5 T06A10.106 cyn-4 T10B10.4 pgp-14 wago-11 C36E8.6 copg-1 tbc-17 D1086.10 F54F2.9 lap-2
msp-33 F38B2.3 F09F9.1 prdx-3 fkh-5 ddx-52 ZC204.12 nlp-59 ets-8 skr-3 tmem-39 cpg-23 C01B10.44 T12B3.3 nova-1 nhr-27 B0024.4 F26B1.8 ZK686.2 eif-3.I cht-6 M162.7 cutl-27 rab-5 pik-1
C33F10.4 R10E4.11 ubh-3 srh-119 F59A1.13 clec-240 F07A11.1 his-57 C10A4.10 D1081.5 C14A11.9 str-230 ZK673.11 C35E7.10 tyr-5 egl-9 Y53F4B.14 F59E11.2 gpb-2 rev-1 gpd-3 ZK637.4 srsx-13 C18D11.9 srw-136
mzt-1 chil-9 gei-6 W02H5.11 nmy-2 ndx-2 nhr-90 spe-46 gtnt-40 mrpl-38 F22B3.5 srx-7 srw-44 K04G2.7 nhr-3 C25G4.8 ZK673.2 F47B10.4 T19H12.2 srh-289 srh-220 F21D9.11 srd-49 C54F6.3 clh-5
ketn-1 ZK994.1 gex-4 Y39B6A.5 Y25C1A.13 srj-39 ZK1055.6 qua-1 nasp-1 T05C12.9 eipr-1 Y52E8A.2 hacl-1 maph-1.3 tceb-3 dph-6 R13H7.2 plc-1 bus-2 F23A7.8 T02B11.6 try-10 col-104 srx-129 cest-9.2
B0513.6 K01D12.9 mter-4 ndub-3 F41H8.1 irld-7 dlk-1 nhr-71 ceh-23 dagl-2 T07E3.2 T07D10.3 bus-4 irld-49 srh-218 Y71G12B.28 spat-2 C50F4.9 dod-3 T23F2.4 F36D1.12 lgc-22 sec-61.G ugt-55 wdr-5.1
Y54G2A.28 B0205.14 srsx-35 T02E9.6 F26E4.7 fbxa-3 cnc-6 T03F1.12 clec-262 msp-78 F47D12.6 spch-3 K03A11.6 sru-15 clsp-1 math-2 smoc-1 R03G8.1 F10G2.7 des-2 col-93 nhr-172 Y116A8C.44 ubl-5 erp-44.2
abu-4 pqn-63 F30A10.11 F16B12.6 F12A10.8 M01B2.10 W02B12.12 mab-21 B0228.6 F52C6.14 unc-16 T14G12.11 C03C10.2 Y48E1C.2 daf-9 C14B9.2 icap-1 T01G5.7 lnp-1 C46H11.2 rpac-19 sur-2 ttr-30 R02F2.8 srh-193
ZK1240.6 fbxa-22 zig-4 R105.1 spi-3 math-9 C33E10.8 mom-2 Y53F4B.17 ZK1127.4 msp-32 F53A2.1 tiam-1 mau-8 ZK849.6 nep-3 oat-1 F48F5.6 ppfr-1 smg-7 C02B8.6 F43H9.3 Y54F10BM.3 str-83 nhr-155
spt-5 Y9C12A.1 moc-6 F55A11.8 C06C6.6 T08G3.13 sru-37 C32B5.15 fbxa-37 B0563.6 K06C4.7 F13D12.8 str-134 C49C8.2 T09F5.10 cdka-1 memi-3 fat-4 Y41D4A.4 F25H2.4 C47D12.2 sek-4 C04C3.14 lron-10 msp-19
math-46 T05G5.4 pycr-4 Y105E8A.11 use-1 rpt-2 cfap-20 pha-4 math-41 twk-35 col-99 C09G12.5 srp-1 cal-5 F10D7.5 plr-1 cutl-2 C45G9.10 C50E3.2 nkb-2 T09E8.4 plst-1 cpsf-2 bbs-4 clp-4
F29G9.1 rep-1 E02H1.1 srp-5 C18A11.6 K02B12.2 pax-1 K01A2.5 T05B4.13 let-858 ran-5 mrp-1 C25E10.13 aptf-2 F42C5.3 D1086.9 ZK669.2 K02E11.3 ZK84.1 marc-1 viln-1 C09H10.5 bre-5 ubc-24 dop-6
F17A2.13 atg-2 F13A7.12 F55F3.4 T14G10.8 fbxa-12 R05D3.5 gid-2 F52E1.17 acs-16 ergi-2 C06E2.5 F56F4.4 srz-1 spig-12 K08D10.10 nuaf-1 mcm-5 Y73F8A.1159 ttr-46 klo-1 W10D9.1 H04M03.12 fbxb-66 clc-21
F47B7.6 nhr-201 affl-2 mpz-6 srbc-38 rgs-5 best-3 srx-23 twk-28 sma-6 nsun-2 K07A12.5 F01F1.15 F40A3.6 nhr-74 F44G3.7 sna-3 Y57G11C.18 C16C8.14 K09E9.1 C04E7.1 21ur-12337 cpi-2 T16H12.1 F27D4.6
